Plasma cell, Kidney
Mus musculus, CellMarker 2.0

Cell Ontology: CL:0000786
Papers: Representation and relative abundance of cell-type selective markers in whole-kidney RNA-Seq data. Kidney international 2019 (PMID 30826016) | Single-Cell RNA Sequencing Reveals the Immunological Profiles of Renal Allograft Rejection in Mice. Frontiers in immunology 2021 (PMID 34367152) | Evidence of islet CADM1-mediated immune cell interactions during human type 1 diabetes. JCI insight 2022 (PMID 35133983)
Tissue: Kidney
Condition: normal

Marker genes (14):
- Cd93 (CD93 antigen): experiment (PMID 30826016)
- Cd27 (CD27 antigen): experiment (PMID 30826016)
- Ighg2c (immunoglobulin heavy constant gamma 2C): experiment (PMID 35133983)
- Prdm1 (PR domain containing 1, with ZNF domain): experiment (PMID 30826016)
- Cd38 (CD38 antigen): experiment (PMID 30826016)
- Jchain (immunoglobulin joining chain): reported as Igj; experiment (PMID 35133983)
- Ighg2b (immunoglobulin heavy constant gamma 2B): experiment (PMID 35133983)
- Igha (immunoglobulin heavy constant alpha): experiment (PMID 35133983)
- Irf4 (interferon regulatory factor 4): experiment (PMID 30826016)
- Iglv1 (immunoglobulin lambda variable 1): experiment (PMID 34367152)
- Igkc (immunoglobulin kappa constant): experiment (PMID 35133983)
- Iglc1 (immunoglobulin lambda constant 1): experiment (PMID 34367152)
- Iglc2 (immunoglobulin lambda constant 2): experiment (PMID 35133983)
- Sdc1 (syndecan 1): experiment (PMID 30826016)
